mild cognitive impairment
Drosophila melanogaster, Alliance of Genome Resources disease annotations

A cognitive disorder that is characterized by objective impairment in cognition with minimal impairment of their capacity to undertake the instrumental activities of daily living.

Identifier: DOID:0080832
Synonyms: mild cognitive impairments; mild neurocognitive disorder; mild neurocognitive disorders
Parent terms: is a Cognitive Dysfunction
Evidence codes: IEA electronic annotation

Associated genes (2):
- CG11241 (uncharacterized protein): implicated via orthology, IEA based on AGXT2 (Hsa)
- DAT (Dopamine transporter): implicated via orthology, IEA based on SLC6A3 (Hsa)
